Gene set: Urinary Bladder Neoplasms
Species: Homo sapiens
Database: Enrichr library PhenGenI Association 2021
Set type: genes mapped to variants associated with a trait
Resource: https://www.ncbi.nlm.nih.gov/gap/phegeni

Genes (35):
APOBEC3A, C19orf12, CASC11, CASC8, CBX6, CCNE1, CDKAL1, CLK3, CLPTM1L, CWC27, ELF2P2, FAT1P1, FMN1, HTR5A, INSIG1, LINC02901, LSP1, MCF2L, MIR6720, MIR944, MYNN, NAT2, P3H2, PAG1, PRKAR2B,
PSCA, PSD3, RNA5SP357, RNA5SP358, RPS11P1, RSPH3, SLC14A1, TACC3, UGT1A10, UGT1A8
